# Reduced tissue carnitine O-palmitoyltransferase 2 activity

Organism: Homo sapiens
Source: Human Phenotype Ontology gene annotations

Reduced carnitine O-palmitoyltransferase (CPT II; EC 2.3.1.21) activity or level, leading to a reduced activity of the reaction: palmitoyl-CoA + L-carnitine = CoA + L-palmitoylcarnitine. (CPT II activity can be measured in tissues including fibroblasts, lymphoblasts, and skeletal muscle.

Genes with this phenotype in their diseases (1):
- CPT2 (carnitine palmitoyltransferase 2): Carnitine palmitoyl transferase II deficiency, myopathic form (ORPHA:228302, very frequent); Carnitine palmitoyl transferase II deficiency, severe infantile form (ORPHA:228305, very frequent); Carnitine palmitoyl transferase II deficiency, neonatal form (ORPHA:228308, very frequent)

Identifier: HP:0012380
Parent terms: is a Abnormal tissue enzyme concentration or activity
